microRNA: gga-miR-1568
Species: Gallus gallus
Database: miRDB v6.0
Method: targets predicted by MirTarget, scored from 50 to 100; a score above 80 is most likely real

Predicted targets, score 80 to 90 (20):
PRKX, NUDT12, LRRC8D, CCDC32, OPRK1, PMCH, RRN3, RLF, FRRS1L, CDKN1A, CRCBL, NSUN3, POU2AF1, POLK, IPPK, ELOVL7, TP53INP1, SLC2A5, SEC62, CHP1

Predicted targets, score 90 to 100 (8):
TOX3, SATB1, SPTBN1, NOL4, RAB5C, RBSN, SLITRK6, GRK4

Transcript models since retired from RefSeq, score 80 or more (14):
- XM_003643835
- XM_004942131
- XM_004944731
- XM_015276706
- XM_015277214
- XM_015277216
- XM_015277222
- XM_015282619
- XM_015283320
- XM_015283324
- XM_015283334
- XM_015294143
- XM_417596
- XM_422352
